Organism: Homo sapiens
Source: Gene Ontology annotations
Aspect: biological process
Evidence codes: IBA biological aspect of ancestor; IDA direct assay; IEA electronic annotation; IMP mutant phenotype; ISS sequence or structural similarity

Genes annotated directly (5):
- IRAK1 (interleukin 1 receptor associated kinase 1): involved in, IMP PMID:10383454; IBA; IEA
- PIK3AP1 (phosphoinositide-3-kinase adaptor protein 1): involved in, ISS; IEA
- TLR2 (toll like receptor 2): involved in, IDA (occurs in intestinal epithelial cell) PMID:17128265
- RIPK2 (receptor interacting serine/threonine kinase 2): acts upstream of or within, IDA PMID:11894098
- TNIP2 (TNFAIP3 interacting protein 2): involved in, ISS; IBA; IEA

Shown not to apply (1):
- LGALS9 (galectin 9): involved in, IDA PMID:16116184

GO term: toll-like receptor 2 signaling pathway
The series of molecular signals initiated by a ligand binding to toll-like receptor 2.
Identifier: GO:0034134
Synonyms: TLR2 signaling pathway; toll-like receptor 2 signalling pathway
Parent terms: is a cell surface toll-like receptor signaling pathway
